Compounds and their targets, Probes & Drugs
Organism: Homo sapiens

PD189243: KCNQ1 (biochemical pActivity 4.46); KCNH2 (biochemical pActivity 4.46; cellular pActivity 4.46); CACNA1C (biochemical pActivity 4.04)
PD186783: KCNQ1 (biochemical pActivity 5.46)
PD186824: KCNQ1 (biochemical pActivity 6.44)
PD186823: KCNQ1 (biochemical pActivity 6.58)
PD186822: KCNQ1 (biochemical pActivity 6.6)
IDOR-1104-0086: KCNQ1 (biochemical pActivity 6.8)
L735821: KCNQ1 (blocker; biochemical pActivity 7.15); KCNQ2 (blocker; biochemical pActivity 5.8); KCNH2 (cellular pActivity 5.82)
JNJ303: KCNQ1 (blocker; biochemical pActivity 7.2)
IKs124: KCNQ1 (blocker; biochemical pActivity 8.1)
ICA 069673: KCNQ2 (activator; biochemical pActivity 6.16); KCNQ3 (cellular pActivity 6.16); KCNQ5 (cellular pActivity 4.84)
QO 58: KCNQ2 (activator; biochemical pActivity 6.3); KCNQ1 (cellular pActivity 4.31); KCNQ3 (cellular pActivity 7.22)
Azetukalner: KCNQ2 (activator; biochemical pActivity 7.01); KCNQ3 (activator)
PD241485: KCNQ2 (cellular pActivity 5.11); KCNQ3 (cellular pActivity 5.11)
PD241496: KCNQ2 (cellular pActivity 5.76)
QO-40: KCNQ2 (cellular pActivity 5.9); KCNQ3 (cellular pActivity 5.9)
PD241547: KCNQ2 (cellular pActivity 5.97)
PD241235: KCNQ2 (cellular pActivity 6.02)
PD241461: KCNQ2 (cellular pActivity 6.31)
PD241481: KCNQ2 (cellular pActivity 6.32); KCNQ3 (cellular pActivity 6.32)
PD241683: KCNQ2 (cellular pActivity 6.5)
RL648_81: KCNQ2 (cellular pActivity 6.6); KCNQ3 (cellular pActivity 6.6)
PD119478: KCNQ2 (cellular pActivity 6.79)
opakalim: KCNQ3 (activator); KCNQ2 (activator)
JNJ-37822681: KCNQ3 (activator; biochemical pActivity 5.7); DRD2 (antagonist; biochemical pActivity 6.8; cellular pActivity 6.8; drug target); DRD3 (cellular pActivity 5.94)
NC00075159: KCNQ4 (activator; biochemical pActivity 5.0)
retigabine derivative 10g: KCNQ4 (activator; biochemical pActivity 6.0; cellular pActivity 6.11); KCNQ5 (activator; biochemical pActivity 6.0; cellular pActivity 5.78)
VU0948578: KCNT1 (blocker; biochemical pActivity 6.19)
CPK20: KCNT1 (blocker; biochemical pActivity 6.7; cellular pActivity 5.94); KCNT2 (blocker; biochemical pActivity 5.9; cellular pActivity 5.9)
compound 43 [PMID: 37812884]: KCNT2 (blocker; biochemical pActivity 5.64; cellular pActivity 5.64)
NS004: KCNU1 (activator); CFTR (potentiator); KCNMA1 (activator)
VU0546110: KCNU1 (blocker; biochemical pActivity 5.89)
Vafidemstat: KDM1A (binding agent, inhibitor, modulator; biochemical pActivity 8.8); MAOB (inhibitor; biochemical pActivity 7.14)
(+)-TRANYLCYPROMINE: KDM1A (biochemical pActivity 4.62; cellular pActivity 5.19); MAOA (biochemical pActivity 6.02; cellular pActivity 5.14); MAOB (biochemical pActivity 5.82; cellular pActivity 5.37)
Diosmetin-7-O-β-D-glucopyranoside: KDM1A (biochemical pActivity 4.66)
Baohuoside I: KDM1A (biochemical pActivity 4.78); PDE5A (cellular pActivity 5.77)
CBB1003: KDM1A (biochemical pActivity 4.98)
PD188661: KDM1A (biochemical pActivity 5.17); MAOA (biochemical pActivity 5.8); MAOB (biochemical pActivity 5.43)
CBB1007: KDM1A (biochemical pActivity 5.28)
Isoforsythiaside: KDM1A (biochemical pActivity 5.29; cellular pActivity 5.8)
Hesperetin 7-O-glucoside: KDM1A (biochemical pActivity 5.32)
